GO term: negative regulation of immune response
Species: Drosophila melanogaster
Database: Gene Ontology annotations
Description: Any process that stops, prevents, or reduces the frequency, rate or extent of the immune response, the immunological reaction of an organism to an immunogenic stimulus.
Identifier: GO:0050777
Synonyms: down regulation of immune response; down-regulation of immune response; downregulation of immune response
Parent terms: is a negative regulation of immune system process; is a negative regulation of response to stimulus; is a regulation of immune response
Regulates: negatively regulates immune response
Child terms with annotated genes: negative regulation of humoral immune response (27); negative regulation of innate immune response (38)
Aspect: biological process
Evidence codes: IMP mutant phenotype

Genes annotated directly (5):
- l(2)34Fc (lethal (2) 34Fc): involved in, IMP PMID:12032070
- Lam (Lamin): acts upstream of, IMP PMID:25417159
- LRR (Leucine-rich repeat): involved in, IMP PMID:24145453
- PGRP-LF (Peptidoglycan recognition protein LF): involved in, IMP PMID:17967349
- RYBP (Ring and YY1 Binding Protein): involved in, IMP PMID:23596533

Further genes annotated to more specific terms (61):
mir-962, GstO2, PGRP-SC1a, Stat92E, SkpA, Pvr, p38a, Atg6, Pli, Pvf2, Spn77Ba, Rala, slif, faf, Dsp1, Nxt1, PGRP-SC2, CG18262, Spn42Dd, Spn88Ea, Uba2, Dark, Prosalpha6T, Spn27A, puf,
slmb, Spn28Dc, lwr, Cul1, upd1, asRNA:CR11538, nec, E(bx), scny, PGRP-LB, mir-317, mir-959, Prx5, senju, MED6, foxo, LysE, mir-981, mir-252, mir-961, casp, sax, unc-45, wun, mir-964,
Usp2, SP2353, nub, PGRP-SC1b, mir-9a, Glyp, dnr1, cact, tefu, Jra, mir-960
